Gene list: Microtubule
Species: Homo sapiens
Database: Harmonizome dataset COMPARTMENTS Experimental Protein Localization Evidence Scores 2025
Description: Any of the long, generally straight, hollow tubes of internal diameter 12-15 nm and external diameter 24 nm found in a wide variety of eukaryotic cells; each consists (usually) of 13 protofilaments of polymeric tubulin, staggered in such a manner that the tubulin monomers are arranged in a helical pattern on the microtubular surface, and with the alpha/beta axes of the tubulin subunits parallel to the long axis of the tubule; exist in equilibrium with pool of tubulin monomers and can be rapidly assembled or disassembled in response to physiological stimuli; concerned with force generation, e.g. in the spindle. (Gene Ontology, GO_0005874)
Link: http://purl.obolibrary.org/obo/GO_0005874
Set type: cellular component
Association: protein-cellular component associations by integrating evidence from experimental studies
Measurement: association by data aggregation

Genes (256):
DTNBP1, SHMT2, IL17RC, CCDC57, DEPDC4, IFT20, NUTF2, SRPX2, CCDC40, KIAA1671, NAP1L1, ZDHHC18, RPL22L1, SEPTIN12, FTH1, RASEF, SMU1, CDC42EP4, TIPARP, TSPAN33, COL11A1, ZNF347, NME8, SKA1, EFNB1,
BRINP1, MAP4, HAS3, KARS1, KIFAP3, SLC24A1, LANCL1, RHBDD3, NUDT6, PSMD12, TEKT2, ADAMTS20, DCXR, RABIF, RPL6, SYNJ2, USP44, CDK16, ZC4H2, GYS1, SEPTIN7, WAPL, PGAP2, MAPDA, ZNF654,
TNFRSF12A, IRAK4, AGA, MYSM1, MAP2K5, GTF2F2, FBXO30, LDLRAP1, RNF141, PIAS1, ACVR2B, DNAJA1, SPRY2, PLCD1, TMEM116, ASRGL1, DPY19L3, CELF2, GIGYF1, SLC16A3, NPRL2, DZIP1L, EML4, IDO1, NUDCD2,
GKN1, CENPE, CNFN, TRAPPC8, OTUD7B, ANKRD10, ANKRD24, NAE1, TMEM186, TIMM17B, DIAPH3, POLR1F, ESAM, MPZL1, TMEM200C, TMEM138, CYP4F2, WDR11, TMEM45A, KLK10, MEGF6, TMEM115, MAPK1, RBM39, DGLUCY,
TMEM25, STK32B, TTLL9, LARP6, EMC1, IGBP1, CDC42EP2, TBCA, MRPL18, KIF26B, NEK8, HOXC8, WWC2, TTBK2, HMMR, ID2, ID3, MCM7, KANSL2, IQCB1, PPDPF, TOR1AIP1, ZBTB18, NDRG1, KNSTRN,
TMT1B, F11R, COLEC11, DENND5B, CISH, WBP1L, TSPAN12, TMEFF2, POLR2C, SRRM3, SQLE, ZNF148, ENTPD1, GFM1, ADAM23, TMTC3, DUSP6, VPS45, TCTN3, ZNF415, AKT1, ZNF81, LZTS1, NUCB1, SUSD1,
CEP57, SPAG1, IFT22, ESRRA, CLNS1A, FANCL, C1RL, MRRF, LRRC34, DYNC1I2, SCYL3, SLC29A4, IFT43, RORA, PSMA3, ACVR1C, KIF2B, RETREG2, CRACDL, RAPGEFL1, CFAP54, ERP29, KIF18A, EIF4A2, TAF1A,
ALKBH8, CWC27, CRYBG1, PCIF1, ARL6, CCDC117, IGF2, PACS1, OFD1, GIT2, TACC1, DOCK9, B4GALNT4, CEP120, EXOC1, CKAP2, SPTAN1, CHMP5, TNKS2, SP4, KATNB1, DGCR8, ZNF397, SCAF1, PRKCI,
MAPK3, RPUSD2, FAM91A1, FRYL, DLK1, SLC16A1, MTMR4, ZSCAN12, EMC3, S100A14, SHCBP1, ACSF2, CDC42, GLIPR2, SYTL5, BUD31, AXIN2, ALKBH2, XKR4, ZNF83, TIMELESS, DHX57, CDC7, ATP6AP1, PGM3,
N4BP1, RELL1, ARHGAP39, SCLT1, NUAK1, PRC1, ARL13B, KLK6, OCRL, ENSA, ZNF263, RFNG, CRY1, ELMO1, SDHAF3, ZNF44, PIK3R4, PRMT9, SLC38A6, CEP131, IGFN1, MAP7, DECR2, SEPTIN10, PTAR1,
PMS2, DST, ARHGEF28, ZBTB49, AIDA, CGREF1
